# immunoglobulin production

Organism: Gallus gallus
Source: Gene Ontology annotations
Aspect: biological process
Evidence codes: TAS traceable author statement

The appearance of immunoglobulin due to biosynthesis or secretion following a cellular stimulus, resulting in an increase in its intracellular or extracellular levels.

Genes annotated directly (1):
- IKZF1 (IKAROS family zinc finger 1): involved in, TAS PMID:20602434

Further genes annotated to more specific terms (21):
SMC4, PMS2, SAMHD1, REV1, HSPD1, AICDA, RNF8, LIG4, MSH2, CTNNBL1, MSH3, POLQ, YY2, PRKDC, NBN, KIAA1841, XRCC4, NHEJ1, MCM3AP, HMCES, NFKBIZ

Identifier: GO:0002377
Synonyms: antibody production
Parent terms: is a production of molecular mediator of immune response
Child terms with annotated genes: immunoglobulin production involved in immunoglobulin-mediated immune response (6); somatic diversification of immunoglobulins (21)
